Organism: Drosophila melanogaster
Source: Alliance of Genome Resources disease annotations
Evidence codes: IEA electronic annotation

Associated genes (8):
- CG1662 (uncharacterized protein): implicated via orthology, IEA based on SYM1 (Sce)
- Mpv17 (Mitochondrial inner membrane protein MPV17): implicated, CEA (P{GD3155}unspecified) PMID:36587049; CEA (P{TRiP.HMC04110}unspecified) PMID:36587049 | implicated via orthology, IEA based on MPV17 (Hsa), SYM1 (Sce)
- CG14777 (uncharacterized protein): implicated via orthology, IEA based on SYM1 (Sce)
- plh (pasang lhamu): implicated via orthology, IEA based on SYM1 (Sce)
- CG14778 (uncharacterized protein): implicated via orthology, IEA based on SYM1 (Sce)
- CG32262 (uncharacterized protein): implicated via orthology, IEA based on SYM1 (Sce)
- CG5906 (uncharacterized protein): implicated via orthology, IEA based on SYM1 (Sce)
- CG12355 (uncharacterized protein): implicated via orthology, IEA based on SYM1 (Sce)

Disease: mitochondrial DNA depletion syndrome 6
A mitochondrial DNA depletion syndrome that is characterized by infantile onset of progressive liver failure, often leading to death in the first year of life, and has material basis in autosomal recessive inheritance of homozygous or compound heterozygous mutation in the mitochondrial inner membrane protein MPV17 gene on chromosome 2p23.
Identifier: DOID:0080125
Synonyms: mitochondrial DNA depletion syndrome 6 (hepatocerebral type); MPV17-associated hepatocerebral MDS; MPV17-related hepatocerebral mitochondrial DNA depletion syndrome; MPV17-RELATED MITOCHONDRIAL DNA MAINTENANCE DEFECT; MTDPS6; Navajo familial neurogenic arthropathy
Parent terms: is a autosomal recessive disease; is a mitochondrial DNA depletion syndrome; is a liver disease; is a peripheral nervous system disease; is a Nervous System Heredodegenerative Disorders
